# protein localization to ciliary membrane (GO:1903441)

Organism: Caenorhabditis elegans
Source: WormEnrichr library GO Biological Process AutoRIF Predicted zscore
Set type: genes predicted for the term from their co-expression with genes already linked to it

Genes (200):
VM106R.1, unc-25, unc-64, sol-1, tpa-1, frm-8, sul-2, rgs-6, clh-2, F20A1.4, unc-10, C03H5.6, F57C7.4, C26D10.6, unc-7, dgk-1, pitp-1, kin-2, unc-14, lev-10, zfh-2, ptp-3, ptl-1, kin-1, nca-2,
ccb-1, clip-1, tax-6, jip-1, ceh-24, H11E01.3, seb-3, unc-2, Y73F8A.5, trk-1, F10E7.9, H10E21.5, ilcr-1, sipa-1, dgk-5, Y43F8C.3, nlp-13, inx-1, pde-1, kcc-2, pdfr-1, dgk-3, glr-5, R10F2.5, unc-103,
rbf-1, cfi-1, lim-9, lec-3, tag-180, egl-2, F54G2.1, unc-9, sad-1, sbt-1, mig-39, unc-53, mgl-2, gpcp-1, tba-5, F19C6.3, olrn-1, exc-7, unc-1, ZK265.7, DH11.5, npr-3, amt-3, T12A7.2, mgl-3,
gar-2, rpy-1, pghm-1, cah-6, C29H12.6, slo-2, plx-2, unc-79, tmc-1, lge-1, shl-1, marc-5, rimb-1, tom-1, madd-4, egl-10, exp-2, nhr-157, K09E4.4, kvs-3, nrx-1, drn-1, npr-16, unc-41, grk-2,
plc-1, tbc-8, aex-3, daf-37, K05F1.6, nep-11, lin-14, F21D12.3, abts-3, mapk-15, trp-2, eat-4, glc-3, cha-1, unc-13, tbc-16, unc-77, lgc-39, jnk-1, frpr-9, dop-2, Y54G2A.26, acy-2, syd-1, cal-4,
ckr-2, unc-73, F28E10.1, hif-1, tyra-3, npr-2, rab-3, flp-1, klp-4, unc-80, apt-9, kcnl-1, F54C9.7, twk-2, unc-18, ZC581.9, gpa-7, rhgf-1, snt-4, cest-19, hda-4, F32B5.7, frm-3, scd-2, bug-1,
unc-16, unc-43, nep-21, camt-1, pll-1, mec-1, slo-1, pde-3, lfi-1, prhg-1, T28D6.5, unc-104, daf-5, lad-2, cdka-1, srsy-2, arcp-1, syg-1, dmsr-8, F20D6.8, ubc-17, gar-1, unc-36, W05H12.1, T28D6.4,
cmk-1, ZK721.3, K09E9.4, nssp-70, npr-7, qui-1, B0198.3, gbb-2, gbb-1, mpz-1, glb-25, egl-8, mfsd-6, nrsn-1, kcnl-3, W05F2.7, dop-5, lgc-56, cpna-5, pde-4, ncx-4, fmil-1, egl-21, ida-1, cab-1
